Compound: xiliertinib
Species: Homo sapiens
Database: Probes & Drugs

Targets (6):
- EGFR (epidermal growth factor receptor): inhibitor; biochemical pActivity 10.3
- ERBB4 (erb-b2 receptor tyrosine kinase 4): inhibitor; biochemical pActivity 6.15
- LCK (LCK proto-oncogene, Src family tyrosine kinase): inhibitor; biochemical pActivity 6.75
- LYN (LYN proto-oncogene, Src family tyrosine kinase): inhibitor; biochemical pActivity 6.3
- TNK1 (tyrosine kinase non receptor 1): inhibitor; biochemical pActivity 6.59
- YES1 (YES proto-oncogene 1, Src family tyrosine kinase): inhibitor; biochemical pActivity 6.48
